Organism: Homo sapiens
Source: ChEA3, ReMap ChIP-seq library
Content: genes near the strongest ChIP-seq peaks of the factor, merged over experiments

Putative targets (1454):
CIRBP, MIDN, CCDC106, JMJD8, WDR24, STUB1, ZNF581, ZNF580, CIRBP-AS1, U2AF2, RHBDL1, ATP5F1D, FBXL16, EFEMP2, CFL1, ZNF784, GPR137, FAM174C, CTSW, RHOT2, CBARP, FIBP, PPP1R14B, MUS81, CCDC85B,
PLCB3, FKBP2, METRN, TRIM41, MIR4638, BAD, VEGFB, ANTKMT, TRIM7, ZNF213-AS1, DNAJC4, ZNF213, ZNF865, KCNK4, MIR661, JUNB, TRPT1, CATSPERZ, FOSL1, MIR5684, NUDT22, FIZ1, CKS1B, MIR4258, SHC1,
ESRRA, ENO3, FLAD1, ABHD17A, PFN1, ZNF524, CYSRT1, RNF208, MOGS, RNF224, MRPL53, MIR4530, TM7SF2, HAGHL, PLEKHG2, CCDC78, SLC34A3, MIR6737, CRTC2, KLF16, MTA2, ZNHIT2, PNPLA2, ZFP36, LINC01962,
LENEP, TTC31, CREB3L4, CRACR2B, CCDC142, WBP1, EFNA2, SLC39A1, TUBB4B, ROM1, WDR90, EML3, NDOR1, TMEM203, ZBTB7B, TPRN, TUT1, INO80B-WBP1, SNORA52, INO80B, MRPL49, PIDD1, RPLP2, FAU, CD151,
SNORD96A, SLC25A11, H2AX, SNORD95, RNF167, C2CD2L, B3GAT3, C11orf98, CSKMT, SNORA57, PTPN6, PYGO2, PRDX2, RNU7-1, UQCC3, CIMIP2A, LBHD1, NHLRC4, PIGQ, C12orf57, TRMT112, PRDX5, IER2, STX10, EPN1,
PSENEN, U2AF1L4, IGFLR1, GANAB, INTS5, ZNF205, STPG3, MRPL24, HMBS, STPG3-AS1, AP4M1, SCAMP4, MCM7, ADAT3, NELFB, PRR35, DPAGT1, SPAG7, ESYT1, ZC3H10, LIN37, RACK1, UBXN1, TPGS1, RPL41,
UBE2M, CHMP2A, MZF1-AS1, DENND4B, JTB, PRCC, MAF1, ALYREF, ARHGDIA, MT-TG, MT-ND3, ANAPC11, TBC1D17, MT-CO3, MT-TR, MT-ND4L, MT-ND4, MT-ATP6, MT-ATP8, MT-TK, MT-CO2, MT-TD, MT-TS1, MIR106B, MIR93,
MIR25, MT-CO1, MT-TY, MT-TC, MT-TN, MT-TH, MT-TA, MT-TW, MT-TS2, TNNI3, MT-TL2, MT-ND5, PNKP, AKT1S1, MIR200CHG, MT-ND2, MT-TM, MT-TQ, MT-TI, MIR6864, DUS1L, DDA1, COPS6, ABHD8, MIR200C,
MT-ND1, MT-TL1, COASY, MIR6865, FERMT3, TNNT1, POLR2L, MIR6751, MIR141, RNU6-2, RNASEH2A, WDR97, TMEM259, TSPAN4, CNN2, MIR6807, LBX2-AS1, SHARPIN, REXO1, P4HB, LBX2, NPB, CYC1, MT-ND6, TLCD1,
MT-RNR2, MT-TE, MT-CYB, MT-TV, ISG20L2, DNAAF3, RAB40C, FBXL19, ZNF598, NPW, FBXL19-AS1, METTL25B, MLX, NEK8, ANXA2R, HNRNPF, HSD17B1, RFNG, MT-RNR1, BORCS6, ZNRD2, TRIM28, ZNRD2-DT, MT-TF, MIR6088,
MINCR, ZNF3, FAM89B, CNPY4, SBNO2, ING1, CARS2, MT-TT, TAF6, RN7SL525P, SNORD4B, PBXIP1, RASIP1, MT-TP, CATSPERH, SNORD42A, GPS1, VPS51, NOC2L, KLHL17, STK11, SNORD3J, SNORD4A, RN7SL219P, TMUB1,
C9orf50, GPAA1, RTKN, AGAP3, GP1BA, EHBP1L1, ABCA7, SCARNA12, ZNF837, PER1, GSK3A, ERF, LRRN4CL, FLT3LG, GATAD2A, RPL13A, TOR4A, SNORD42B, PHF23, POLR2G, RPS5, SSNA1, SYVN1, MIR4754, UBC,
ANAPC2, FASTK, LTBP3, TAF6L, MAMSTR, UCKL1, PLEKHN1, MIR6847, GABARAP, RPL23A, SLC25A22, ZNF512B, ZBTB45, MCRIP2, PUSL1, MIR5188, PCYT2, PCGF1, ATF4, VAMP2, SNORD32A, RPS16, ZNF579, SYT5, EXOSC4,
ACAP3, METTL26, SUPT5H, SNORD33, MBLAC1, PIH1D1, LINC01977, TMEM179B, SNORD34, DCXR, DVL2, ANO8, RAB34, C11orf68, SYNGR3, GTPBP3, FTL, ALDH16A1, SNORD35A, DRAP1, GFER, NOXO1, MED29, PANO1, TMEM107,
CIAO3, PAF1, MIR5787, GLI4, SIPA1, ZBTB3, MIR6748, UCKL1-AS1, ZNF696, MIR6727, NTMT1, SNORD118, TMEM223, IZUMO1, MIR4690, PHB2, AURKB, EMG1, SNORA48, KMT2B, EIF4A1, MIR6514, ELP5, SLC33A2, MAP3K11,
RAC3, RPS19BP1, PPP1R9B, PCNX3, SNORD10, MAFK, SURF2, SNORA67, SURF1, SLC16A3, CTDNEP1, CD68, PPP4C, GNAI2, HNRNPL, LINC00324, SNX17, EIF2B4, TPD52L2, SAMD10, EEF1G, RPS11, PA2G4, CHMP4A, IRF2BP1,
NHERF2, LSM4, MDP1, MZF1, ZFPL1, ZNF513, CDCA5, MIR4489, CBX8, RNA5SP473, MIR6726, ABHD16B, TBL3, HSPB6, FASN, PROSER3, MARCHF9, HSP90AB1, GPT, MIR212, ZNF497, RAB13, SNORD36C, MIR132, PTOV1-AS2,
SIRT7, LYPLA2, RPS6KB2, SNORD36A, RNF225, CDK4, RGP1, GBA2, SNORD36B, MYO1C, MIR4647, MIR6787, CENPX, PRPF6, ZNF628, LRRC45, SAPCD2, OVCA2, SNORD24, CCDC9, SNORD35B, RASSF1-AS1, BCL2L12, MIR324, RASSF1,
ZMYND10-AS1, TMEM250, RPL7A, SNX32, IRF3, MED22, TOR1A, CPSF1, PRR7-AS1, NAT14, STK40, RECQL4, PRR7, LRRC14, HINFP, MPDU1, PPP1CA, HIC1, MALAT1, RPS6KB2-AS1, PTPRCAP, PSMC3IP, TRAF4, ZNF48, SLC35B2,
TLX2, CCDC57, CIC, MIR4750, TSSK4, ENTPD2, SLC39A4, PIGO, MADCAM1, SIN3A, CDC34, SLC50A1, ZMYND10, ACTB, MRPL28, MIR6883, DPM3, ANKRD13D, TBC1D10C, ZBTB35, CORO1B, CYB561D2, NPRL2, SCYL1, KDM6B,
PTK6, ARID3A, CARNS1, CTF1, GNG3, DLG4, PLEC, MRPL34, LINC01970, MSMP, ACY1, ABHD14B, STIP1, INTS11, FOSB, MIR4673, CPTP, PERM1, KISS1R, VPS28, PRMT1, MIR3176, TMEM184A, MAFG, MILIP,
RNF151, LINC02560, MIR301B, BBC3, ZNF747, VPS11, NEDD8-MDP1, GMPR2, NEDD8, MIR130B, PSD, GYS1, TTC9C, BSCL2, CCNL2, ALDOA, SSC5D, MYL11, NOTCH1, RUVBL2, C19orf25, ZSCAN16-AS1, TUSC2, HNRNPUL2-BSCL2, MIR6893,
SDF4, HNRNPUL2, NALT1, B3GALT6, MIR4674, FBXL15, NAGLU, TM9SF1, CCDC88B, TONSL-AS1, SEPTIN1, TBC1D10B, ERCC1, SCNN1D, UBE2J2, ABHD14A-ACY1, ORAI3, SNORA78, ZBTB6, ZNF584, R3HDM4, SNHG9, BCL7C, SDF2L1, GRIN3B,
LINC01786, RPS2, MRPL12, GALE, CDK5, RNU6-1238P, SKI, ARPC5L, NR2F6, RPL35, NACC2, PCBP4, WFIKKN1, PITHD1, ELOA-AS1, FANCG, LSM10, CBX4, UAP1L1, MIR150, RN7SL657P, PPP1R13L, TBX6, TONSL, POLR1G,
AP1S1, NACC1, HES4, AGAP2, ZNF276, HMGN4, MRPL20, VPS9D1, TAS1R3, ISG15, ARL16, SLC4A2, PROCA1, MIR7155, NAB2, NEMP1, HGS, MIR6786, TRMT1, MIR762, ACADVL, MIR4653, IFFO1, SEMA3B-AS1, ZNF629,
NPDC1, RNF126, FBXW9, ZBTB26, ZKSCAN8, ATN1, STOML2, USP20, TMEM198, CHPF, KAZALD1, SEMA3B, TUBGCP6, C1QTNF8, MIR4749, BAX, MIR6849, BEST2, MIR1234, MIR1181, MIR23A, GTF3C2, KCNK7, SNORA64, CYP27B1,
ARMC7, ZNF768, MIR27A, PPP1R16A, FUT1, IPO4, MIR24-2, ZSCAN16, ARHGEF1, NXF1, C9orf78, ZSCAN10, ZNF446, FAAP20, HDAC10, FGF21, AURKAIP1, PPM1N, FOXH1, ABHD14A, CD79A, FOXA3, GRK2, MIR647, AMH,
MIR4321, SNORA10, HEXIM1, C1QTNF12, VPS9D1-AS1, FGF22, GAPDH, DPH1, METTL23, SYMPK, ACTG1, JMJD6, SENP3-EIF4A1, CSNK1D, HDGF, DHPS, MIR3190, LRRC24, MIR6853, SRMS, SPATA2L, TLN1, CABP4, CREB3, EFNA1,
TFAP4, GPR152, RNU6-1337P, PLEKHJ1, FNDC11, ECH1, NUCB1, RPS27, RPL8, TP53, SF3A2, OAZ1, RNF181, BAZ2A, JSRP1, SLC17A7, POLRMT, EEF1AKMT3, MIR6850, TULP2, COX8A, ZNF771, TMEM134, BAHCC1, RHOF,
RPS21, MIR4740, TMEM88, MIR1914, USP39, USHBP1, MIR6789, VGF, MIR6808, STX5, TNFRSF4, TMEM150A, TOR1B, FARSA, DNLZ, SENP3, ANKLE1, LINC01089, WRAP53, MACROD1, BABAM1, MIR5088, LTBP4, ARL6IP4, OGFOD2,
GPS2, SCAF1, SETD1B, CALR, SLC27A5, MIR6747, C8orf82, TMEM115, PIM3, MIR3960, RN7SL513P, AGRN, ATXN7L3, CDK9, MIR6797, KIFC2, ZNF517, METTL1, RNU6-927P, ZNF324, ZFTRAF1, UNC45A, TRIM52, PTBP1, RPL18,
SPHK2, TSPAN31, MIR6515, FPGS, TRIM52-AS1, CSNK1G2, NFKBIE, ZNF487, EXOC3L1, HYAL2, E2F4, MFSD11, RN7SL693P, MIR3188, MIR636, MATCAP1, PTOV1-AS1, MIR3132, ABCB9, MIR939, SGCA, FSCN2, MAPK12, FARSA-AS1, RNU6-118P,
THOC6, HCFC1R1, SRSF2, SURF4, A1BG, RNU6-45P, NDUFB10, SNORD59A, ANKRD13B, MIR1227, SETD1A, SSH3, JUND, RAD23A, TACC3, TMEM129, STKLD1, ARHGAP45, PRRG2, PGAP6, SLC25A10, RRAS, CLDN6, ATP5F1B, CEND1,
RTN2, VCP, SOX15, OTUB1, KRTCAP2, CLDN7, ZNF530, SNORD41, TRIM46, REEP6, PCSK4, TNFRSF18, CYB5D1, EIF5A, YPEL3, ASB6, MYL6B, PSMG3-AS1, RNU4-27P, PPP1R35, DVL1, PTOV1, ZNF764, TINF2, MIR6821,
ZNF34, GIT1, RPL29, MAPK11, RARA-AS1, THAP11, TNFRSF12A, ARHGAP4, MAN1B1-DT, STMN3, OST4, NEAT1, NAA10, MIR6782, RTEL1, OCEL1, MAN1B1, WDR74, RNU2-2, NOP2, PPIL2, RC3H2, LAMTOR4, NUTF2, MIR7975,
SACK1E, BCKDK, OXLD1, RNF223, ISOC2, TNFRSF1A, AXIN1, ZNF263, C2orf68, NFKB2, HES1, LINC00921, CCDC116, RPL3L, CARD9, MXRA8, APC2, ABALON, CCDC137, FCGRT, RTEL1-TNFRSF6B, CUEDC2, NT5C, PSMG3, PPP1R27,
MIR6872, BCL2L1, KMT2D, RN7SL391P, SSBP4, PSME2, RTN4RL1, TMEM210, USF1, SNORA80C, HDDC3, CENPT, DCST2, DCST1, SLC26A1, TMEM167B, EMC9, PDE4A, HEXIM2, RNF31, TCEA2, SOX18, PGPEP1, PEX10, PLXNB2,
ZNF416, MIR7703, CFAP119, CLDN9, AP2S1, NOSIP, SURF6, MIR200B, MIR200A, WDR83OS, MIR429, ANKRD40, PPDPF, MIR5695, PSME1, DPH2, SAMD11, TSTD1, ZIK1, MIR5587, RELA, RN7SL600P, MRPL10, LRRC46, LINC01342,
CDC42BPG, SYCE2, FITM1, MCRIP1, FBXL18, ASIC3, RN7SL473P, TNFSF13, ATP6V0B, CLCF1, SCARNA2, CCDC51, TMA7, RNF40, RN7SL395P, PPP1R12C, LRRC25, KDELR1, MIEF1, PRR12, IDUA, GALT, USP19, YDJC, SSTR5,
AAAS, CATSPERQ, LRRC26, LAMA5, SSTR5-AS1, SIGMAR1, DGKQ, GRIN2D, KAT8, VASP, MIR4745, WDR18, TTLL10, DQX1, SLC52A2, ADAMTSL4-AS1, TNPO2, RENBP, ATRIP, INTS1, AIP, PIP5KL1, DPM2, EHD1, FBXL6,
ADCK5, AGBL5-IT1, A1BG-AS1, VKORC1, TPI1, EMILIN1, SCRT1, VAMP5, MIR3621, MCL1, RPS15, GIPR, MIR642A, ELMO3, CRK, BTBD19, GGA1, CDT1, NOL3, SCRN2, TLCD3B, NRARP, MYPOP, BAIAP3, DYNLT4,
WDR38, TAF10, SLCO4A1, LRRC23, SH2D3C, NRL, TSC2, RPL36AL, MGAT2, HES7, RPS19, DIDO1, RABGAP1, DCAF11, CRIP1, C20orf181, GID8, ZNF324B, DBP, IL11RA, IER5L, LRCH4, QARS, GET3, MXD3,
NTHL1, DCTPP1, PPAN, PPP1R15A, SNORD105, ATP6V0C, PIEZO1, CDC37, PPAN-P2RY11, ZNF394, TEDC1, FGFRL1, PCOLCE-AS1, ZNF672, CD2BP2, RWDD2B, NANOS3, SNORD105B, PCOLCE, RHEBL1, RNU2-23P, HTRA2, MRPL58, P2RY11, MIR4658,
HYOU1, ADM5, RPL27, TRIR, MAN2A2, REC8, LAMTOR1, AUP1, SERPINE1, RNA5SP383, FBXO24, SHKBP1, TMEM151B, MIR3189, QPCTL, FUT7, AGPAT2, TXN2, GZMM, TRIP10, SNRPD2, HGH1, B4GALT2, PDE6G, MYG1,
SPACDR, MIR92B, PYCR1, TTLL10-AS1, TMUB2, GPR108, DCST1-AS1, DVL3, TRIB3, POLR2H, CD72, CLCN2, UBA52, MTX1, IRF9, CCDC107, DGAT1, LAMB2, THBS3, SIT1, RNU11, CACNA1H, AMDHD2, SNHG11, FSTL3,
ASB16-AS1, SNORA71E, MIR328, WDR83, TRAPPC14, MAZ, PLK3, MUC1, MAN2B1, ILK, CYTH2, NFATC2IP, ZCWPW1, RRP8, SNORA60, SNORA70, ZFP36L1, PLCD3, PRELID1, RAB24, YBX2, NOS3, ZKSCAN5, NSD3, HSPBP1,
MEPCE, MYL6, MIR6791, BRSK1, LINC01836, PTTG1IP, LUC7L3, MIR192, ZNF668, ZNF646, YIF1A, GPATCH4, RAD9A, OSBPL7, MIR194-2, GPSM1, EGFL7, MSLN, CAMTA2, ZNF7, ZDHHC5, LINC02166, EME2, MRPS34, ACBD4,
SLC2A4, HSF4, RAB20, AGBL5-AS1, SPACA4, ST6GALNAC4, MIR146B, APRT, UBTF, MYL12A, PRSS53, OPLAH, PFDN5, NUBP2, SLBP, GDF15, ADAM15, UBE2I, LINC01547, BRMS1, MED31, PMVK, SLX9, C17orf100, LETM2,
ITGB2-AS1, EDF1, SLC25A25, NAIF1, ZNF134, POLR2E, ANGPTL6, RUNDC1, CPT1C, THEM6, PTGES3L-AARSD1, ARID3C, LINC01775, ITGB2, MIR497, PTGES3L, MIR195, LINC01012, RINL, B4GAT1, ZNF511-PRAP1, ZNF692, NABP2, MIR6890, LINC01971,
MIR612, TBX1, BICDL2, RNF41, MEN1, C8orf58, MIR497HG, MYADML2, MIR126, USP5, PRRT2, ALG3, ZNF511, CDCA3, EEF1AKMT4-ECE2, ALOXE3, NAXE, RBCK1, NME3, INHA, TMEM151A, NEURL4, WDR46, GPX4, EIF6,
SNORD22, MIR6834, DEDD, ITPKC, BACC1, ATG9B, RN7SKP239, PFDN6, SYF2, MAP4K2, TUBGCP2, SACK1C-AS1, MYH9, MEFV, ANKRD65, MIR4736, SMARCD2, RRP36, DBN1, EIF3G, GRWD1, MIR4520-1, H2BC12, MHENCR, SNORD30,
ABCB8, LMNB2, ZNF526, TMC8, POLD4, RN7SL215P, LYL1, COQ8B, CAPNS1, MIR194-2HG, ENO2, ZFP41, BCL6B, H2AC12, ABCA2, SPRED2, DEDD2, GADD45GIP1, ZNF132, PTGES2, GMEB2, PTGES2-DT, KLHDC3, USP16, LZTS2,
RGL2, HDGFL2, ZMYND19, MEA1, TAF13, REX1BD, CNIH2, PEAK3, NAA40, MIR6873, CRABP2, RIN1, SNAPC4, MIR3143, TMC6, CD7, FAAP100, GLB1L, STK16, TAF12-DT, NDUFS8, RN7SL836P, CTDSP1, ZSWIM8, SNORD28,
MGRN1, ATP5PD, HYAL1, FRMD8, EFNB3, NAT16, TAF12, FLYWCH2, ZNF789, RAB1B, MOSPD3, PLEKHA4, MIR6752, CCAR2, LSMEM2, RABEP2, MIR5189, CHD2, SNORD27, TMED9, DENND6B, OBSL1, E4F1, ZFAND2A, UBALD1,
MXRA7, RPL10, ATL3, BAK1, DNAAF2, LTN1, FTSJ3, CHCHD1, SNORD26, INAFM1, PGP, NARF, RN7SL573P, TPP1, RNF44, PAGR1, SP6, SNORD25, POFUT4, TRADD, SERTAD1, MIR26B, SNHG1, KXD1, BBLN,
CYBC1, EML2, RNASEK-C17orf49, SFXN3, BAIAP2, PDZD7, ASPSCR1, RMND5B, DIAPH1, GADD45B, LEMD2, BAIAP2-DT, RNU6-384P, SAMD14, SLC3A2, CRIP2, HCG11, KHK, MARK2, LINC02908, SLC16A5, DPH7, MYL12B, AKT1, ARRDC1,
ZBTB42, SRRT, NDUFAF8, MIR142, RNASEK, FBXL8, HM13-AS1, H4C9, PLCH2, ALOX12-AS1, SIGIRR, CCDC24, TEPSIN, B4GALT7, UQCC4, BRICD5, KCNJ14, TMEM278, NUMA1, RNU6-362P, SAP25, PSMC5, ID1, SLC25A45, SLC17A9,
TSFM, ZBTB32, TMEM208, FBXL9P, MMP24OS, KCTD2, MBD1, TRAF7, MIR7113, CAPN10-DT, F12, CAPN10, MIR3175, DHDH, SNHG19, SP7, MIR6848, SNORD60, LINC01451, RTN3, LRTOMT, CAPN15, USE1, DNASE1L2, MIR3187,
MIR4257, VAV2, MRGBP, MRPL40

Transcription factor: GABPA (GA binding protein transcription factor subunit alpha)
